postsynaptic endocytosis
Mus musculus, Gene Ontology annotations

A vesicle-mediated transport process in which the postsynapse take up external materials or membrane constituents by the invagination of a small region of the plasma membrane to form a new membrane-bounded vesicle.

Identifier: GO:0140239
Parent terms: is a endocytosis; is a establishment of localization in cell
Child terms with annotated genes: postsynaptic neurotransmitter receptor internalization (12)
Aspect: biological process
Evidence codes: ISO sequence orthology

Genes annotated directly (1):
- Dnm2 (dynamin 2): involved in, ISO

Further genes annotated to more specific terms (12):
Ap3m1, Tmub1, Ap2s1, Eps15, Ap2a2, Caly, Ap2b1, Sh3glb2, Rab11fip5, Myo6, Ap2a1, Ap2m1
